# PSMA4

Organism: Homo sapiens
Source: miEAA, NPInter precursor

microRNAs (4):
- hsa-mir-29c
- hsa-mir-216b
- hsa-mir-6807
- hsa-mir-181d
